Organism: Homo sapiens
Source: ChEA3 tissue library, cervix
Content: genes co-expressed with the factor in samples of this tissue

Co-expressed genes (300):
AURKC, NBPF2P, SNX18P7, ATP5MC1P6, MINDY4, RP11-512F24.1, EIF4HP1, RP4-758J24.4, UBE2E1, DDI2, HSFX2, AC013410.1, AC131056.6, GABRB2, DADB-127H9.10, PRPS1P2, MYL6P2, ANP32CP, RP11-460B17.1, ZSCAN5DP, RP11-667M19.5, GTF3AP1, FABP5P15, DUX4, MIPEPP1,
ANGPTL8, RP11-692E14.1, RP4-581O6.1, PHF5AP1, COX7A2P1, RP11-927P21.6, MYOCD, COX6CP10, NUTM2HP, IGKV1OR2-108, AC013286.1, LDHAL6FP, RP3-407E4.3, H3P26, ATP5MFP6, MARK2P9, AIG1P1, RP11-927P21.12, WFDC12, IKZF4, PHB1P2, AC006987.4, MTND4LP9, RP11-764I5.1, RP11-478C1.8,
AC016909.2, RP13-685P2.7, RP11-382D8.3, RP4-612C19.2, SNRPGP3, MYBPH, AC013410.2, RP11-356O22.4, MED1, AC005351.1, TBCAP2, RLIMP2, RAP1AP, GTF2IP9, RP11-624D20.1, RP11-109M19.4, AVPR2, AC010132.11, RPEL1, KRT8P4, RAC1P7, RP3-406A7.5, BANF1P1, DAMA-236L13.20, SYCP2L,
DPRXP3, RP11-57B24.2, SEPTIN7P1, CTC-493P15.2, COX6B1P5, RP11-95J11.1, TRAJ30, OCLM, SPDYE21, CHCHD4P3, ATP6V0CP2, TPM3P1, COLEC10, RP11-302M6.4, ALG3P1, RP4-592A1.2, SERBP1P4, RP3-348I23.3, MORF4L1P1, KCNIP3, PIP5K1A, UBQLN1, MROH5, GATA1, AC005033.6,
CHODL, AC007312.3, RP11-240B13.2, RPS2P41, ANO7, HDAC1P2, CYCSP11, RP11-438J1.1, RP11-81B10.2, TCF20, ZNF29P, AC083862.6, TBX20, AC010878.3, RP11-241J12.1, H1-1, CBX3P5, PTPRT, CTC-830E23.1, PHC1P1, GGT8P, ST8SIA3, AC079741.2, POTED, RP11-731C17.1,
EIF4BP5, CTD-2339M3.1, RP5-1073F15.1, RCVRN, MRPL35P1, COX5BP2, RP3-497J21.1, RP11-504G3.4, HOXB9, RANP9, RPS3P2, FOSL1P1, RP11-95I19.2, BX072566.1, RP11-9M16.3, RP11-63A23.2, NLRP6, DRP2, DMRTC1B, TMEM72, MTCO3P2, C1orf146, DMRTC1, LRRC38, SH3GL1P1,
RP11-797H7.1, RP11-831F12.3, RP11-572M11.2, AC023271.1, RP11-82K18.2, H2AZP4, VSTM2B, RP11-101O6.2, PIGCP1, RP11-46A10.6, RP11-206F17.2, UBE2CP1, RPS20P33, MTATP6P24, AADACL3, MAP2K4P1, DRC11, SLCO2A1, RPL12P44, MARK3P3, COX7CP1, NOP9, RP11-457I16.4, AC114812.9, ARL5AP2,
RP11-12A20.11, RP11-328C8.2, TMPRSS6, TEX38, RP11-8L18.2, OR5BH1P, RP11-410C4.2, SPRING1, ZCCHC2, KIF25, RP11-62J1.3, NACAD, YPEL5P2, RP11-167P22.4, RBMS1P1, HNRNPH1P1, RP11-309L24.6, MFSD1P1, CTD-2228K2.2, RP11-629O1.3, TAF5L, NUTM1, OR6W1P, DNAI2, HIPK2,
POGZ, RP11-95P9.1, TMTC2, LL0XNC01-131B10.2, CTD-2017C7.3, FCF1P7, SH3BP5, RP11-12J10.3, COQ10BP2, CTD-3088G3.4, CHADL, RP11-548K12.12, SELENOV, RPS15AP10, TRIM17, RP11-427P5.3, TNMD, RP11-662B19.1, OR52J1P, CHIAP2, PDE1C, RP11-174O3.3, KRT17P7, AMMECR1LP1, PNMA5,
SORCS1, RP4-814D15.1, AL121578.7, SLC13A4, AC069368.3, SAP130, RP11-692M12.5, COX6CP13, CBLN3, RHBDL3, RP11-641C17.1, TNPO3, RGP1, RP3-425C14.6, AP000351.4, INSRR, WNK1, RP11-248E9.4, ATP1B1P1, OCM, BTF3L4P1, ZNF664, MYO16, FBXW4P1, PHB1P15,
RP11-11N6.1, PLET1, PIK3C2B, RP11-214K3.5, PHB1P21, OR7E155P, GOLM2P1, RP11-255A11.4, RP4-730K3.3, RP11-325E14.5, TTC23L, PPIAP30, RCC2, RPL7P26, RACGAP1, LAPTM4A, METTL27, CTD-2012J19.1, RP11-268I9.1, RP11-726G23.12, HSPE1P2, BNIP3P42, OR7E117P, CLIC6, MOB3C,
GUSBP8, AC018634.9, DYRK1A, AC005488.11, RP3-466I7.1, MTND1P3, RPS14P4, VDAC1P11, MTPN, RP11-20I20.1, MT1P3, AC024937.4, SRRM2, BP-2171C21.5, RP11-1060J15.3, GMPPA, SHMT1P1, SYT2, ZSWIM5P1, RP11-589M4.4, NANOGP5, SLAIN2, RPL26P9, RP11-1281K21.9, AC007256.5

Transcription factor: PBX2 (PBX homeobox 2)
